Disease: neurodevelopmental disorder with seizures, spastic tetraparesis, and vision impairment
Species: Rattus norvegicus
Database: Alliance of Genome Resources disease annotations
Description: An autosomal recessive intellectual developmental disorder characterized by severe intellectual disability, spastic tetraparesis, reduced vision, and epilepsy, associated with severe hydrocephalus, corpus callosum agenesis/hypoplasia, mild ventricular dilation, optic nerve hypoplasia, and white matter reduction that has material basis in homozygous or compound heterozygous mutation in the FSD1L gene on chromosome 9q31.
Identifier: DOID:0070818
Synonyms: NEDSTV
Parent terms: is a autosomal recessive intellectual developmental disorder; is a epilepsy; is a Vision Disorders; is a Developmental Disabilities
Evidence codes: IEA electronic annotation

Associated genes (1):
- Fsd1l (fibronectin type III and SPRY domain containing 1-like): implicated via orthology, IEA based on FSD1L (Hsa)
